Organism: Homo sapiens
Source: Harmonizome dataset GO Biological Process Annotations 2025
Set type: biological process
Association: gene-biological process associations from curated gene annotations
Measurement: association by literature curation

Genes (11):
- ARTN (artemin)
- BLM (BLM RecQ like helicase)
- DNA2 (DNA replication helicase/nuclease 2)
- ERCC1 (ERCC excision repair 1, endonuclease non-catalytic subunit)
- EXO1 (exonuclease 1)
- SLX1A (structure-specific endonuclease subunit SLX1A)
- SLX4 (SLX4 structure-specific endonuclease subunit)
- SMARCAL1 (SNF2 related chromatin remodeling annealing helicase 1)
- TERF1 (telomeric repeat binding factor 1)
- WRN (WRN RecQ like helicase)
- XRCC3 (X-ray repair cross complementing 3)

Set: t-circle formation
Link: http://amigo.geneontology.org/amigo/term/GO:0090656
